Organism: Homo sapiens
Source: Enrichr library PFOCR Pathways 2023
Set type: genes read from a pathway figure of a published paper
Resource: https://pfocr.wikipathways.org/

Genes (12):
ABL2, IL6R, MYC, GRB2, PLP2, MTOR, MCL1, SRI, CASP9, BAX, BCL2, BAD

Set: PMC7519530 F6
Study: PMC7519530
